GO term: carbamoyl-phosphate synthase (ammonia) activity
Species: Candida albicans SC5314
Database: Gene Ontology annotations
Description: Catalysis of the reaction: 2 ATP + hydrogencarbonate + NH4+ = 2 ADP + carbamoyl phosphate + 2 H+ + phosphate.
Identifier: GO:0004087
Synonyms: carbamoyl phosphate synthase (ammonia) activity
Parent terms: is a ligase activity, forming carbon-nitrogen bonds
Aspect: molecular function
Evidence codes: IBA biological aspect of ancestor

Genes annotated directly (1):
- CPA2 (carbamoyl-phosphate synthase (glutamine-hydrolyzing)): enables, IBA
